Disease: anti-basement membrane glomerulonephritis
Species: Xenopus laevis
Database: Alliance of Genome Resources disease annotations
Description: A Goodpasture syndrome that is characterized by damage to only kidney capillaries.
Identifier: DOID:4780
Synonyms: anti-GBM glomerulonephritis; anti-GBM nephritis; anti-glomerular basement membrane glomerulonephritis
Parent terms: is a glomerulonephritis; is a Goodpasture syndrome
Evidence codes: IEA electronic annotation

Associated genes (2):
- ctla4.L (cytotoxic T-lymphocyte associated protein 4 L homeolog): implicated via orthology, IEA based on CTLA4 (Hsa)
- ctla4.S (cytotoxic T-lymphocyte associated protein 4 S homeolog): implicated via orthology, IEA based on CTLA4 (Hsa)
